Organism: Mus musculus
Source: Enrichr library MGI Mammalian Phenotype Level 4 2024
Set type: genes associated with a phenotype
Resource: http://www.informatics.jax.org/

Genes (17):
Clpp, Tmem70, Opa1, Chchd2, Rangrf, Ak2, THUMPD3-AS1, Wdr81, Rnaseh1, Dnajc11, Sod1, Zfp516, Hat1, Tfam, Hspd1, Pten, Polg2

Gene set: Disorganized Mitochondrial Cristae MP:0011636
